Organism: Homo sapiens
Source: Harmonizome dataset TISSUES Text-mining Tissue Protein Expression Evidence Scores
Set type: tissue
Association: protein-tissue associations from automated text-mining of biomedical literature
Measurement: association by text-mining

Genes (405):
TRH, PRL, POMC, TRHR, CRH, CPE, PAM, SST, PCSK1, FURIN, PCSK2, VIP, NR3C1, ADCY2, SCG5, TSHB, SSTR2, SCG2, CPD, GNRHR, PCSK6, GNRH1, GHRH, SSTR5, ADCYAP1,
S100G, CHGB, PCSK1N, CALM3, CALM2, CALM1, INS, THRA, SSTR1, SCG3, DRD2, FOS, CREB1, THOP1, CRHR1, ESR1, TGOLN2, NSMF, CHGA, GNAZ, MMEL1, RAB3A, CCKBR, RESP18, POU1F1,
GNA15, GNA11, VAMP4, IGF1, THRSP, TRMT1, SSTR4, SMR3A, PENK, NPS, GHRHR, GH1, RCN3, DUSP1, CREM, NGF, NUCB1, KCNA5, SUCLG2, GRP, JUN, RXRB, ARF1, RAB3B, NR5A1,
NUP35, CARTPT, GRAP, RNASEH2A, GH2, BMP4, NPPC, CCK, EMC3, PREB, REN, CLCF1, TRHDE, CGB7, GRK2, THRB, ESRP1, CGB5, PECR, KCNA4, RAB18, CGB3, UHMK1, PLCB1, CGB8,
CHRNA4, RPRM, PAM16, RWDD3, VAMP2, SSTR3, NPPA, RAB3D, PGPEP1, KCNMA1, PCSK7, GNAS, MC5R, CDKN3, SNIP1, KCNJ12, DRD3, RAP2B, PRH2, SOCS3, RTP2, PROP1, CNR1, RGS19, PSMC2,
HTN3, ARRB2, PLA2G1B, ACTB, GTF2B, BPIFA2, VWF, ACTG1, TRPC6, PRLH, PDYN, GGH, SYT1, CPA6, STYX, VDR, PITX1, PANX2, CBX4, CDIPT, GOLGA2, PCSK4, SYT4, FSHB, GCG,
STX6, PTPRN, NNAT, OPRM1, FGF2, UCN, RIC3, IL1A, RAB1B, SAR1A, CASR, AIP, ARF3, DNAH8, NME1-NME2, ELK1, CCKAR, ATIC, LMAN2, RBM23, SUPT5H, RIN3, STAT3, TGFB1, CPB1,
PEX5, ECRG4, RAB8B, PSMA3, PSENEN, GOSR2, COX17, SMAD4, PTPN3, CGA, TF, PACS1, PIP5KL1, GAST, BBS2, SPSB1, ADRA2A, CPA5, CRHBP, RTN1, H2BC18, H2BC26, H2BC9, H2BC5, POU6F1,
NPY, H2BC1, RASD1, PTK7, PIP5K1A, SDCBP, CNTFR, GSN, CREBBP, NME2, H2BC7, AP1M1, H2BC4, GLB1, CALCA, PREP, SYCN, BDNF, DIO2, PGR, ALB, GADD45G, LHB, NOG, SNAP23,
ATP6V0A1, RNPEP, PITX2, GRHL1, MAPK8IP1, PIP5K1B, LMO3, ECE1, IRF6, MIXL1, PIP5K1C, CRYM, GPHA2, UCN2, ANXA1, PAK3, BMPR1A, PTH, ERG, PRLHR, GHSR, HCN3, IL1B, AVP, ATF6,
STAT1, AKT1, BARHL1, KAT5, CACNA1G, GHRL, STC1, RGS12, YKT6, RXRA, AHR, NRDC, CERS4, EIF5, HESX1, NEUROD1, KCNJ5, GNAI3, CISH, TSPYL2, WIF1, CSN1S1, RFC2, CXCL12, NACA3P,
SYT3, ACVR2A, CPZ, P4HB, CANX, DMBT1, EIF2AK3, SYTL4, VAPA, NTF3, GNAQ, VGF, KEL, ARG2, KLK1, OSM, LEP, RGS3, VIPR2, NLRP2, RGS1, TRPC3, CAPN10, PTK2B, FST,
FOLR1, PMCH, HLTF, CHRNE, KCNJ9, CALU, USP5, VIT, MAPK8, NR0B1, HLA-G, NOTCH3, RAP1GAP, LINS1, MC3R, GLG1, ATF1, HMGN2, ESR2, CCND3, GNRHR2, SLC30A5, HTR1A, CALB1, NOTCH4,
PLCB4, RXRG, PCSK5, ANXA11, DUSP4, PSMC6, PTTG1, RGS4, HSPG2, SELP, GOLPH3, SNED1, ATP2B3, RFC5, OXTR, HRH3, MIF, PPIB, ERP29, PANX3, ACAP3, AEBP1, NACA, SEMG1, LIFR,
RFC3, CCNT1, FOXM1, GP2, BORA, PANX1, DARS1, RFC4, PDE1C, RAB27B, TXNRD2, LMO1, CUL4A, LIMK2, SRPRA, SMAD7, CDC5L, KCNA1, NMBR, MAP3K8, TPH2, RGS7, CD164, NAV1, EFEMP1,
RENBP, SERPINE2, TGFBR2, GIPR, SRSF1, CRHR2, RARS1, NUPR1, NLN, IAPP, ST8SIA4, ESPL1, MME, SCGN, NPAT, RCC1, MAP2, KCNJ3, CD79B, NT5C1A, NR4A1, RAPGEF4, TMEM245, NR1D1, MBOAT4,
TH, POLK, DNMT1, RNASE2, H1-5

Gene set: pituitary gland tumor cell line
